Relations of Homo sapiens IL5RA in MSigDB transcription factor motif sets, through Pathway Commons

IL5RA has its expression controlled by FOXA1; FOXO4; SRY.